limb ischemia
Xenopus tropicalis, Alliance of Genome Resources disease annotations

An ischemia that is characterized by low blood supply to tissues in the limb due to interruption in the arterial blood supply.

Identifier: DOID:0050852
Parent terms: is a ischemia
Evidence codes: IEA electronic annotation

Associated genes (16):
- epo (erythropoietin): implicated via orthology, IEA based on EPO (Hsa)
- dll4 (delta-like 4): implicated via orthology, IEA based on DLL4 (Hsa)
- hmox1 (heme oxygenase 1): implicated via orthology, IEA based on Hmox1 (Rno)
- gpt (glutamic-pyruvate transaminase (alanine aminotransferase)): marker via orthology, IEA based on Gpt (Rno)
- vegfb (vascular endothelial growth factor B): implicated via orthology, IEA based on Vegfa (Rno)
- vegfa (vascular endothelial growth factor A): implicated via orthology, IEA based on Vegfa (Rno)
- ptgis (prostaglandin I2 (prostacyclin) synthase): implicated via orthology, IEA based on PTGIS (Hsa), Ptgis (Rno)
- LOC116407803 (integrin alpha-M-like): marker via orthology, IEA based on ITGAM (Hsa)
- csf3 (colony stimulating factor 3): implicated via orthology, IEA based on CSF3 (Hsa)
- hif1a (hypoxia inducible factor 1 subunit alpha): marker via orthology, IEA based on Hif1a (Rno)
- itgad (integrin subunit alpha D): marker via orthology, IEA based on ITGAM (Hsa)
- nos3 (nitric oxide synthase 3): implicated via orthology, IEA based on NOS3 (Hsa), Nos3 (Rno) | marker via orthology, IEA based on Nos3 (Rno)
- LOC101735096 (integrin alpha-D): marker via orthology, IEA based on ITGAM (Hsa)
- hgf (hepatocyte growth factor): implicated via orthology, IEA based on HGF (Hsa)
- cs (citrate synthase): implicated via orthology, IEA based on Cs (Rno)
- fgfr1 (fibroblast growth factor receptor 1): marker via orthology, IEA based on Fgfr1 (Rno)
